Gene set: protein K27-linked ubiquitination
Species: Homo sapiens
Database: Harmonizome dataset GO Biological Process Annotations 2025
Description: A protein ubiquitination process in which a polymer of ubiquitin, formed by linkages between lysine residues at position 27 of the ubiquitin monomers, is added to a protein. (Gene Ontology, GO_0044314)
Link: http://amigo.geneontology.org/amigo/term/GO:0044314
Set type: biological process
Association: gene-biological process associations from curated gene annotations
Measurement: association by literature curation

Genes (11):
AMFR, PRKN, RNF126, RNF185, RNF6, TRIM21, TRIM62, UBE2D4, UBE2S, UBE2T, UBR4
